Organism: Rattus norvegicus
Source: Rat Genome Database disease ontology annotations
Evidence codes: IAGP association of genotype and phenotype; IDA direct assay; IEP expression pattern; IMP mutant phenotype; ISO sequence orthology

Genes annotated directly (18):
- Ackr1 (atypical chemokine receptor 1 (Duffy blood group)): ISO PMID:11012889
- Ccl2 (C-C motif chemokine ligand 2): IMP PMID:8903512 | treatment, IDA PMID:17314328
- Ccl3 (C-C motif chemokine ligand 3): IEP PMID:17898087; ISO PMID:18846416
- Ccr5 (C-C motif chemokine receptor 5): ISO PMID:11012889
- Cd40 (CD40 molecule): ISO PMID:14569091
- Cd40lg (CD40 ligand): treatment, ISO PMID:14569091
- Csf1r (colony stimulating factor 1 receptor): treatment, IMP PMID:23408165
- Fcgr2a (Fc gamma receptor 2A): IAGP PMID:16482158
- Il1b (interleukin 1 beta): IDA PMID:19959716
- Il1rn (interleukin 1 receptor antagonist): treatment, ISO PMID:7637259
- Jund (JunD proto-oncogene, AP-1 transcription factor subunit): IEP PMID:18443593
- Magi2 (membrane associated guanylate kinase, WW and PDZ domain containing 2): IEP PMID:28539383
- Mmp12 (matrix metallopeptidase 12): IEP PMID:20488952; IMP PMID:12626598
- Mmp3 (matrix metallopeptidase 3): IEP PMID:11095647
- Mmp9 (matrix metallopeptidase 9): IEP PMID:16046515
- Mtor (mechanistic target of rapamycin kinase): IMP PMID:21403644
- Stat6 (signal transducer and activator of transcription 6): ISO PMID:21985369
- Tlr9 (toll-like receptor 9): severity, ISO PMID:20847283

Disease: crescentic glomerulonephritis
A syndrome of the kidney that is characterized by a rapid loss of renal function involving severe injury to the kidneys' glomeruli, with many of the glomeruli containing characteristic glomerular crescents (crescent-shaped scars).
Identifier: DOID:13139
Synonyms: RPGN
Parent terms: is a acute proliferative glomerulonephritis; is a syndrome; is a rapidly progressive glomerulonephritis
